Rhizomucor pusillus: curated Gene Ontology annotations
Source: UniProt-GOA
Evidence codes: ISS sequence or structural similarity

GDP-Man:Man(1)GlcNAc(2)-PP-Dol alpha-1,3-mannosyltransferase activity (molecular function, GO:0004378)
- ALG2 (Alpha-1,3/1,6-mannosyltransferase ALG2): enables, ISS

GDP-Man:Man(2)GlcNAc(2)-PP-Dol alpha-1,6-mannosyltransferase activity (molecular function, GO:0102704)
- ALG2: enables, ISS

endoplasmic reticulum membrane (cellular component, GO:0005789)
- ALG2: located in, ISS
